Compound: WAY-346193
Species: Homo sapiens
Database: Probes & Drugs

Targets (4):
- ALDH1A1 (aldehyde dehydrogenase 1 family member A1): biochemical pActivity 4.6
- HPGD (15-hydroxyprostaglandin dehydrogenase): biochemical pActivity 4.6
- KDM4E (lysine demethylase 4E): biochemical pActivity 4.5
- NPSR1 (neuropeptide S receptor 1): biochemical pActivity 6.4
